DAPK1 (death associated protein kinase 1)
Homo sapiens, PTMsigDB

Category: kinase substrate sites from in vitro kinase-to-phosphosite screens

Substrates and sites (43):
- ACTB (actin beta): Y53
- ACTN4 (actinin alpha 4): T69
- ALDOC (aldolase, fructose-bisphosphate C): S45
- ANXA5 (annexin A5): T111
- CARS1 (cysteinyl-tRNA synthetase 1): T107
- CKB (creatine kinase B): S163; T322
- EEF1D (eukaryotic translation elongation factor 1 delta): T125; T129
- EEF2 (eukaryotic translation elongation factor 2): Y671
- H7BZJ3: S1
- HNRNPU (heterogeneous nuclear ribonucleoprotein U): T267
- LMNA (lamin A/C): S282
- LMO7 (LIM domain 7): S372
- LUZP1 (leucine zipper protein 1): T958
- MACF1 (microtubule actin crosslinking factor 1): S5883
- NAP1L1 (nucleosome assembly protein 1 like 1): T64
- NAP1L4 (nucleosome assembly protein 1 like 4): S53
- NDRG3 (NDRG family member 3): S244
- NRDC (nardilysin convertase): S96
- NUDC (nuclear distribution C, dynein complex regulator): S277
- NUFIP2 (nuclear FMR1 interacting protein 2): S655
- OFD1 (OFD1 centriole and centriolar satellite protein): S859
- OSTF1 (osteoclast stimulating factor 1): S202
- P62805: S48
- PA2G4 (proliferation-associated 2G4): T377
- PAWR (pro-apoptotic WT1 regulator): S162; T163
- PGK1 (phosphoglycerate kinase 1): S387
- PLCL2 (phospholipase C like 2): T458
- PPP1R12A (protein phosphatase 1 regulatory subunit 12A): T637
- PRDX2 (peroxiredoxin 2): S112
- PROSER2 (proline and serine rich 2): S41
- RBMX (RNA binding motif protein X-linked): S319
- RPL4 (ribosomal protein L4): S55
- RPS11 (ribosomal protein S11): Y55
- RPS27A (ribosomal protein S27a): S57
- RREB1 (ras responsive element binding protein 1): S1167
- SMARCC2 (SWI/SNF related BAF chromatin remodeling complex subunit C2): T278
- SND1 (staphylococcal nuclease and tudor domain containing 1): Y908
- SNRNP200 (small nuclear ribonucleoprotein U5 subunit 200): S17
- SRSF2 (serine and arginine rich splicing factor 2): T25
- THRAP3 (thyroid hormone receptor associated protein 3): S240
- TRIP10 (thyroid hormone receptor interactor 10): S298
- TTC1 (tetratricopeptide repeat domain 1): S90
- TUBB (tubulin beta class I): T285; T290
